Organism: Homo sapiens
Source: miEAA, GO Annotations indirect mature

microRNAs (101):
- hsa-let-7a-5p
- hsa-miR-1-3p
- hsa-miR-100-5p
- hsa-miR-10b-5p
- hsa-miR-1224-3p
- hsa-miR-124-3p
- hsa-miR-125b-5p
- hsa-miR-1277-5p
- hsa-miR-139-5p
- hsa-miR-148b-3p
- hsa-miR-150-5p
- hsa-miR-155-5p
- hsa-miR-17-5p
- hsa-miR-186-5p
- hsa-miR-190a-3p
- hsa-miR-1914-3p
- hsa-miR-1915-5p
- hsa-miR-19a-3p
- hsa-miR-200b-3p
- hsa-miR-200c-3p
- hsa-miR-203a-3p
- hsa-miR-218-1-3p
- hsa-miR-2276-5p
- hsa-miR-25-3p
- hsa-miR-26a-2-3p
- hsa-miR-26a-5p
- hsa-miR-300
- hsa-miR-31-5p
- hsa-miR-3162-3p
- hsa-miR-3173-3p
- hsa-miR-3180-5p
- hsa-miR-3200-3p
- hsa-miR-320a-3p
- hsa-miR-320b
- hsa-miR-320c
- hsa-miR-320d
- hsa-miR-335-5p
- hsa-miR-339-3p
- hsa-miR-33a-5p
- hsa-miR-33b-5p
- hsa-miR-3622a-3p
- hsa-miR-3680-3p
- hsa-miR-3692-5p
- hsa-miR-373-3p
- hsa-miR-375-3p
- hsa-miR-381-3p
- hsa-miR-422a
- hsa-miR-429
- hsa-miR-4326
- hsa-miR-4428
- hsa-miR-4429
- hsa-miR-4469
- hsa-miR-4485-5p
- hsa-miR-450b-5p
- hsa-miR-4521
- hsa-miR-4635
- hsa-miR-4662a-5p
- hsa-miR-4686
- hsa-miR-4691-5p
- hsa-miR-4707-5p
- hsa-miR-4728-3p
- hsa-miR-4779
- hsa-miR-490-5p
- hsa-miR-5003-3p
- hsa-miR-5011-5p
- hsa-miR-507
- hsa-miR-5194
- hsa-miR-520a-5p
- hsa-miR-525-5p
- hsa-miR-552-5p
- hsa-miR-557
- hsa-miR-5585-3p
- hsa-miR-5587-3p
- hsa-miR-5683
- hsa-miR-582-3p
- hsa-miR-590-3p
- hsa-miR-6071
- hsa-miR-6078
- hsa-miR-615-5p
- hsa-miR-642a-5p
- hsa-miR-6507-5p
- hsa-miR-663b
- hsa-miR-6738-5p
- hsa-miR-6749-3p
- hsa-miR-6763-3p
- hsa-miR-6784-3p
- hsa-miR-6790-3p
- hsa-miR-6792-3p
- hsa-miR-6802-3p
- hsa-miR-6821-3p
- hsa-miR-6862-3p
- hsa-miR-6881-5p
- hsa-miR-6882-3p
- hsa-miR-6882-5p
- hsa-miR-6891-5p
- hsa-miR-6892-3p
- hsa-miR-8084
- hsa-miR-877-5p
- hsa-miR-9-3p
- hsa-miR-93-3p
- hsa-miR-93-5p

microRNA set: insulin receptor signaling pathway via phosphatidylinositol 3-kinase (GO:0038028)
